# 3-Methylglutaconic Aciduria Type I

Organism: Mus musculus
Source: SMPDB, Enrichment Map gene sets
Note: members projected from human orthologs

Genes (28):
Hsd17b10, Auh, Hmgcl, Acadsb, Oxct1, Acat1, Aldh2, Acads, Bckdhb, Hibadh, Mccc1, Echs1, Hibch, Acaa2, Acad8, Pcca, Bckdha, Acadm, Aox1, Bcat1, Abat, Pccb, Ivd, Hmgcs2, Mccc2,
Aldh6a1, Dld, Dbt

Identifier: SMP0000139
